# TG(22:1(13Z)/24:1(15Z)/18:3(6Z,9Z,12Z))

Organism: Homo sapiens
Source: Harmonizome dataset HMDB Metabolites of Enzymes
Set type: metabolite
Association: protein-metabolite associations by manual literature curation
Measurement: association by literature curation

Genes (34):
- CETP (cholesteryl ester transfer protein)
- LPL (lipoprotein lipase)
- MOGAT3 (monoacylglycerol O-acyltransferase 3)
- CPT1A (carnitine palmitoyltransferase 1A)
- P4HB (prolyl 4-hydroxylase subunit beta)
- MGLL (monoglyceride lipase)
- CPT1B (carnitine palmitoyltransferase 1B)
- LIPC (lipase C, hepatic type)
- DGAT1 (diacylglycerol O-acyltransferase 1)
- MOGAT1 (monoacylglycerol O-acyltransferase 1)
- CES1 (carboxylesterase 1)
- APOA1 (apolipoprotein A1)
- PLB1 (phospholipase B1)
- APOC3 (apolipoprotein C3)
- PNPLA3 (patatin like domain 3, 1-acylglycerol-3-phosphate O-acyltransferase)
- PNLIPRP2 (pancreatic lipase related protein 2 (gene/pseudogene))
- APOE (apolipoprotein E)
- CEL (carboxyl ester lipase)
- APOA4 (apolipoprotein A4)
- SLC27A1 (solute carrier family 27 member 1)
- PNPLA4 (patatin like domain 4, phospholipase and triacylglycerol lipase)
- LIPF (lipase F, gastric type)
- PNLIPRP1 (pancreatic lipase related protein 1)
- APOB (apolipoprotein B)
- CPT2 (carnitine palmitoyltransferase 2)
- LIPA (lipase A, lysosomal acid type)
- LIPE (lipase E, hormone sensitive type)
- MTTP (microsomal triglyceride transfer protein)
- PNLIP (pancreatic lipase)
- LIPG (lipase G, endothelial type)
- MOGAT2 (monoacylglycerol O-acyltransferase 2)
- APOA5 (apolipoprotein A5)
- DGAT2 (diacylglycerol O-acyltransferase 2)
- CD36 (CD36 molecule (CD36 blood group))

Link: http://www.hmdb.ca/metabolites/HMDB51649
